# ZNF699 (zinc finger protein 699)

Organism: Homo sapiens
Source: ChEA3 tissue library, urinary
Content: genes co-expressed with the factor in samples of this tissue

Co-expressed genes (300):
TAOK1, CSNK1G1, TAF1, USP3, TULP4, ZNF816, GANC, MTERF1, CREB1, SMG1P6, PDXDC2P, ZNF525, EIF2AK3, FBXL13, NBPF1, AC006116.20, RP11-252A24.2, PTEN, RCAN3, GS1-114I9.3, ZNF518A, ZNF137P, CC2D2B, TMEM260, UHRF2P1,
TMF1, STXBP5, CTTNBP2NL, HMGN2P35, OR2C3, SETMAR, ZFP90, STARD5, RP5-1021I20.4, ZNF267, SPDYE1, AC002429.5, BMS1P4, POLR1HASP, IQCH, AC007875.2, PARGP1, VDAC1P8, ZNF564, INSL6, RP11-15H20.8, CCDC150P1, ZNF718, GHRL, SEPTIN7P6,
BMS1P2, RPL23AP64, ZRANB1, TSSK1B, RP11-618P13.1, ARK2N, RAB40A, RIC1, TANGO6, RPL23AP11, RP11-295P9.13, NFATC3, NKAPP1, AC092835.2, RP11-381O7.3, RP11-458D21.5, RP11-274B21.13, RP11-574E24.3, ADAM20P1, RP11-353N4.5, STX6, METTL15, SUGT1P3, KIF27, IFNWP19,
GUCY2C, UBE2L2, RPL13P6, OR5E1P, RP11-697N18.3, CEP164P1, YTHDF3, LINC00431, FAM91A1, ANKEF1, UBE2L4, TAS2R12P, CTD-2331H12.8, RP11-113D6.10, RP11-55J15.2, HEATR4, ZNF813, CTB-20D2.1, AF011889.5, ROCK1, ZNF845, RP11-495P10.10, BMS1P3, RPL7P52, SPDYE5,
TIRAP, KCTD21, PZP2P, RP5-1173I20.1, TMEM62, RP13-33H18.1, RP11-705C15.2, ADAD2, CSNK1A1, ZNF761, NBPF3, RSU1P3, RP11-15B24.5, OR5BK1P, MICE, ZPR1P1, PFN1P4, RP11-1223D19.2, RPL23AP53, RP11-885B4.2, ZBTB32, PFN1P8, AC093724.2, KIF28P, RRN3P2,
MGAM2, ANOS2P, STRIP1, FOXN3, ADAM20, ZNF28, DENND6A, CD99P1, SPTLC1P1, BLID, ZNF550, RPL23AP34, RP11-98L12.2, ACYP2, CTC-295J13.3, TPTE2P6, OR52H2P, KLRA1P, OR7E13P, GPR79P, CTC-527H23.1, KCNIP2, TTC6, ZNF805, PFN1P6,
TMED7-TICAM2, AC023908.1, HLA-L, RPL23AP1, CCDC192, DTWD1, MOSMO, UBXN8, DNAJB13, PKD1L3, ALG10, IRAK3, RP11-508N22.9, ENPP7P1, ANTXRLP1, RP11-477J21.2, CYP4F29P, RP11-236F9.2, FDPSP7, CHRNB2, RP11-472I20.5, RP11-43F13.1, TTBK2, CTD-2313N18.7, ZNF705A,
RPSAP41, GS1-124K5.8, ZC3H12B, AP002884.2, RP11-402G3.5, TRGV2, MRPL35P3, RP11-382B18.5, PPP1R2, ZNF705EP, CDYL2, RP11-303G3.6, RP11-403I13.9, AC243587.1, HMGN2P5, PPP1R2P1, CTD-2666L21.1, DEFB109B, POM121L9P, TRGV1, RP11-529H20.3, PTCHD3P1, HTR2A, NUTM2B, TPTEP1,
STPG4, RP3-370M22.8, PARG, ADAM21, RP11-402G3.3, CACNB2, PRPF18, PARP4P3, RP11-464D20.2, NAV1, LGALS9DP, HMGN2P28, RP11-184J23.2, RP4-614O4.11, H3P4, FAM231D, SMURF1, PHF24, PFN1P3, RP11-123K3.4, SRD5A2, AC016582.2, SNRPCP9, TBC1D26, SIGLEC22P,
RP11-407P15.1, TEX12, C3orf38, AC005779.2, HAPSTR1, STX17, RP11-478C6.2, IDSP1, ZNF702P, EIF4ENIF1, ZNF701, RP11-504P24.3, SMURF2P1, RP11-23J9.7, MFAP3, RP11-506K19.1, DEFB109D, RP11-77K12.5, MRPS31P4, PRSS51, AC130709.1, MIPEPP3, LIMD1, RP11-505K9.4, TDH,
HCG27, ZNF23, SVIL2P, ZNF154, CTD-2285G11.1, MISFA, ZNF337, AL365273.1, XX-FW81066F1.2, RP11-474N8.9, INHCAP, NLRP3P1, OR2A1, SYNJ2BP-COX16, GLUD1P3, BMS1P7, KIZ, LINC03124, ARSLP1, KRT18P31, LRRC37B, TBC1D2B, FAM238A, RP11-403P17.5, AC018804.6,
HMBOX1, RP11-231C14.6, ULK4P2, SUGT1P1, RCL1, RP11-756A22.7, PIK3R6, RP11-727A23.8, RP11-404P21.9, RP3-465N24.5, RP11-343C2.9, HSFY2, RP5-937E21.8, AC131097.4, BMS1P21, RP11-419C5.2, LRRC37BP1, RP1-37E16.12, LINC00680, RP11-1023L17.1, GBGT1, SUGT1, RPL23AP51, TRBV27, AKAP13
